# adult fruitless pIP10 (male) neuron

Organism: Drosophila melanogaster
Source: Alliance of Genome Resources curated wild-type expression

Male-specific fruitless neuron with its soma in the medial posterior brain (von Phillipsborn et al., 2011). It extends neurites bilaterally innervating the periesophageal region and the lateral protocerebrum; one long process descends to the ventral nerve cord, where it extensively innervates the wing neuropil (von Phillipsborn et al., 2011). There is one of these cells per hemisphere and it is cholinergic (Lillvis et al., 2024). It is involved in pulse and sine song generation (von Phillipsborn et al., 2011; O'Sullivan et al., 2018; Lillvis et al., 2024).

Genes expressed here (1):
- fru (fruitless): (adult stage, immunohistochemistry) PMID:24440391; (adult stage, in situ reporter) PMID:38295797; 1 more

Identifier: FBbt:00110854
Synonyms: adult fruitless pIP10 neuron; fru-pIP10; pIP10 neuron
Parent terms: is a fruitless expressing neuron; is a adult descending neuron; is a male-specific neuron; is a adult cholinergic neuron; is a adult CNS neuron
